BIRC6 (Homo sapiens): relations recorded in curated interaction databases

BIRC6 interacts with ABRAXAS2 (BioGRID) [PMID 26186194, 33961781]; ABTB2 (BioGRID) [PMID 33961781]; ACTR3 (BioGRID) [PMID 34079125]; ADAMTS4 (IntAct/BioGRID) [PMID 28514442, 33961781]; AGO2 (BioGRID) [PMID 29074849, 33961781]; AGRP (IntAct/BioGRID) [PMID 28514442, 33961781]; AKAP1 (BioGRID) [PMID 34079125]; AKAP9 (IntAct/BioGRID) [PMID 28514442, 33961781]; AMOT (BioGRID) [PMID 34079125]; ANAPC11 (BioGRID) [PMID 24302728]; ANAPC2 (BioGRID) [PMID 34079125]; ANGPTL3 (IntAct/BioGRID) [PMID 28514442, 33961781]; ARL10 (BioGRID) [PMID 35844135]; ARL16 (BioGRID) [PMID 35844135]; ARL8B (BioGRID) [PMID 35844135]; AURKA (BioGRID) [PMID 32989298]; AURKB (IntAct) [PMID 18329369]; BFSP1 (BioGRID) [PMID 33961781]; BIRC5 (HPRD) [PMID 18329369]; C19orf48P (BioGRID) [PMID 33961781]; C3orf20 (IntAct/BioGRID) [PMID 26186194, 28514442, 33961781]; CA11 (BioGRID) [PMID 26186194, 33961781]; CACYBP (BioGRID) [PMID 31213539]; CALR3 (BioGRID) [PMID 34079125]; CAMK2D (IntAct) [PMID 29426014].
BIRC6 interacts with CAPN1 (BioGRID) [PMID 33961781]; CAPSL (BioGRID) [PMID 33961781]; CASP3 (BIND/BioGRID/HPRD) [PMID 15200957, 15507451]; CASP6 (BIND) [PMID 15200957]; CASP7 (BIND/BioGRID) [PMID 15200957, 15507451]; CASP8 (BioGRID) [PMID 15507451]; CASP9 (BIND/BioGRID/HPRD) [PMID 15200957, 15300255, 15507451]; CCDC22 (IntAct/BioGRID) [PMID 28514442, 33961781]; CCDC61 (IntAct) [PMID 31789463]; CCL17 (BioGRID) [PMID 33961781]; CCL18 (BioGRID) [PMID 33961781]; CCNA2 (BioGRID) [PMID 24302728]; CCNF (BioGRID) [PMID 36114006]; CCNQ (IntAct/BioGRID) [PMID 26186194, 28514442, 33961781]; CD79B (BioGRID) [PMID 33961781]; CDC27 (BioGRID) [PMID 24302728]; CDK1 (HPRD) [PMID 18329369]; CDK5RAP2 (BioGRID) [PMID 29162697, 34079125]; CFTR (IntAct) [PMID 36012204]; CHD4 (BioGRID) [PMID 35831314]; CHIA (IntAct/BioGRID) [PMID 26186194, 28514442, 33961781]; CIT (BioGRID) [PMID 31586073]; CLEC11A (BioGRID) [PMID 26186194, 33961781]; CLIP1 (BioGRID) [PMID 34079125]; CLPB (BioGRID) [PMID 32877691].
BIRC6 interacts with CNOT9 (BioGRID) [PMID 29395067]; COPB2 (BioGRID) [PMID 35271311]; CSNK2A1 (IntAct/BioGRID) [PMID 22113938]; CST3 (BioGRID) [PMID 33961781]; CTSB (BIND) [PMID 15200957]; CTSG (BIND) [PMID 15200957]; CUEDC1 (BioGRID) [PMID 33961781]; CUL3 (BioGRID) [PMID 35563538]; CXCL1 (BioGRID) [PMID 33961781]; CXCL3 (BioGRID) [PMID 33961781]; DCAF12 (IntAct/BioGRID) [PMID 28514442, 33961781]; DCTN3 (BioGRID) [PMID 33961781]; DENND5A (BioGRID) [PMID 33961781]; DHFR2 (BioGRID) [PMID 34079125]; DIABLO (BIND/IntAct/BioGRID/HPRD) [PMID 15200957, 15300255, 15507451, 15781261, 20957035, 22788920 and 5 more]; DIPK1A (BioGRID) [PMID 33961781]; DISC1 (IntAct) [PMID 31413325]; DNPEP (BioGRID) [PMID 33961781]; DYRK2 (IntAct/BioGRID) [PMID 32707033]; EFTUD2 (BioGRID) [PMID 28515276]; EGLN3 (BioGRID) [PMID 26972000]; EIF6 (BioGRID) [PMID 34079125]; EP300 (BioGRID) [PMID 30110629]; EPS15L1 (BioGRID) [PMID 22863883]; ERGIC1 (BioGRID) [PMID 34079125].
BIRC6 interacts with ESRP1 (BioGRID) [PMID 29074849]; EXOC3 (HPRD) [PMID 18329369]; EXOC4 (IntAct/HPRD) [PMID 18329369]; EZH2 (BioGRID) [PMID 27634302]; FERMT2 (IntAct/BioGRID) [PMID 28514442, 33961781]; FSD2 (BioGRID) [PMID 33961781]; GABARAP (BioGRID) [PMID 29426817]; GBF1 (BioGRID) [PMID 22863883]; GOLGA1 (BioGRID) [PMID 34079125]; GOLGA4 (IntAct) [PMID 18329369]; GOLGB1 (IntAct/BioGRID) [PMID 30021884]; GSDME (BioGRID) [PMID 26186194]; H2AC12 (IntAct/BioGRID) [PMID 30021884]; HDAC1 (BioGRID) [PMID 34709266]; HECTD1 (BioGRID) [PMID 29511261, 33711283]; HERC2 (IntAct/BioGRID) [PMID 25476789, 26186194, 28514442]; HERC2P9 (BioGRID) [PMID 33961781]; HEY1 (BioGRID) [PMID 27129302]; HNF4A (BIND) [PMID 14988562]; HNRNPU (BioGRID) [PMID 35831314]; HSCB (IntAct/BioGRID) [PMID 28380382]; HTRA2 (BIND/IntAct/BioGRID/HPRD) [PMID 15200957, 15300255, 15507451, 15781261, 31617661]; IMMP2L (IntAct/BioGRID) [PMID 31617661]; INF2 (BioGRID) [PMID 33961781]; INSYN1 (BioGRID) [PMID 33961781].
BIRC6 interacts with INTS4P2 (BioGRID) [PMID 26186194, 28514442, 33961781]; IPO11 (BioGRID) [PMID 29395067]; IQCF2 (BioGRID) [PMID 33961781]; ITLN2 (BioGRID) [PMID 33961781]; KDM1A (BioGRID) [PMID 34709266]; KIF22 (IntAct/BioGRID) [PMID 26496610]; KIF23 (IntAct/BioGRID) [PMID 18329369]; KLHL33 (BioGRID) [PMID 33961781]; KRT18 (BioGRID) [PMID 34079125]; KRT19 (BioGRID) [PMID 34079125]; KRT31 (BioGRID) [PMID 33961781]; KRT8 (BioGRID) [PMID 34079125]; LDOC1 (BioGRID) [PMID 33961781]; LLGL2 (IntAct/BioGRID) [PMID 26496610]; LPIN3 (BioGRID) [PMID 33961781]; LSM2 (BioGRID) [PMID 29395067]; LZTS2 (BioGRID) [PMID 29395067]; MAP1LC3A (BioGRID) [PMID 31692446]; MAP1LC3B (BioGRID) [PMID 31213539, 31692446, 33545068]; MAP1LC3C (BioGRID) [PMID 31692446]; MAP2K1 (IntAct/HPRD) [PMID 18329369]; MAX (BIND) [PMID 12808131]; MBD3 (BioGRID) [PMID 35831314]; MCF2L2 (BioGRID) [PMID 33961781]; MCPH1 (BioGRID) [PMID 25733871, 26683461].
BIRC6 interacts with MGST3 (IntAct/BioGRID) [PMID 28514442, 29568061, 33961781]; MOS (IntAct/BioGRID) [PMID 26186194, 28514442, 33961781]; MSH6 (BioGRID) [PMID 35831314]; MYC (BIND/BioGRID) [PMID 12808131, 29467282]; MYH10 (BioGRID) [PMID 35831314]; MYH13 (IntAct/BioGRID) [PMID 26496610]; NABP2 (BioGRID) [PMID 33961781]; NDC80 (BioGRID) [PMID 34079125]; NEURL4 (IntAct) [PMID 29426014]; NUMA1 (IntAct/BioGRID) [PMID 30021884]; NUP210P1 (BioGRID) [PMID 33961781]; OPTN (BioGRID) [PMID 31213539]; OR52R1 (BioGRID) [PMID 33961781]; OSBPL2 (IntAct/BioGRID) [PMID 28514442, 33961781]; PATE1 (BioGRID) [PMID 33961781]; PEX14 (BioGRID) [PMID 34079125]; PEX3 (BioGRID) [PMID 34079125]; PFN1 (BioGRID) [PMID 34079125]; PHB2 (BioGRID) [PMID 34079125]; PHF21A (BioGRID) [PMID 34709266]; PIH1D1 (BioGRID) [PMID 28515276]; PIP4P1 (BioGRID) [PMID 33961781]; PLEKHA4 (BioGRID) [PMID 31091453]; PLK1 (IntAct/BioGRID/HPRD) [PMID 18329369, 26496610]; PMCH (BioGRID) [PMID 33961781].
BIRC6 interacts with PNPLA1 (BioGRID) [PMID 33961781]; POLR2C (BioGRID) [PMID 34079125]; PPP1R21 (BioGRID) [PMID 33961781]; PPP6C (BioGRID) [PMID 33961781]; PRKCI (BioGRID) [PMID 35831314]; PRSS45P (BioGRID) [PMID 26186194]; PRTN3 (BioGRID) [PMID 33961781]; PSMB2 (BioGRID) [PMID 32723828]; PSMC5 (IntAct/BioGRID) [PMID 28514442, 33961781]; PTEN (BioGRID) [PMID 30631154]; PTPN23 (BioGRID) [PMID 34761192]; PTRH1 (BioGRID) [PMID 33961781]; PXN (BioGRID) [PMID 34079125]; RAB11A (BioGRID) [PMID 31213539]; RAB8A (BioGRID/HPRD) [PMID 18329369, 31213539]; RACK1 (IntAct/BioGRID) [PMID 23414517]; RALBP1 (IntAct/BioGRID) [PMID 31980649, 33961781]; RAMP1 (BioGRID) [PMID 33961781]; RASSF2 (IntAct/BioGRID) [PMID 24255178]; RBBP7 (BioGRID) [PMID 37689310]; RCOR1 (BioGRID) [PMID 34709266]; RMND5A (BioGRID) [PMID 29911972]; RNF123 (BioGRID) [PMID 29676528]; RNF41 (BioGRID) [PMID 14765125, 15314180, 29560723, 31213539]; RPGR (IntAct/BioGRID) [PMID 26638075].
BIRC6 interacts with RRBP1 (IntAct/BioGRID) [PMID 30021884]; RTBDN (BioGRID) [PMID 26186194, 33961781]; RUNDC3A (BioGRID) [PMID 33961781]; SCO1 (IntAct/BioGRID) [PMID 29568061]; SDF2L1 (BioGRID) [PMID 33961781]; SIRT7 (BioGRID) [PMID 22586326]; SLC22A9 (BioGRID) [PMID 33961781]; SNAP29 (BioGRID) [PMID 29426817]; SNX6 (BioGRID) [PMID 33961781]; SPINK14 (BioGRID) [PMID 33961781]; SPSB3 (BioGRID) [PMID 33961781]; SSH3 (IntAct/BioGRID) [PMID 27880917]; STRADA (BioGRID) [PMID 33961781]; STX17 (BioGRID) [PMID 29426817, 34354038]; SUZ12 (BioGRID) [PMID 27634302]; TAF1 (BIND) [PMID 12808131]; TAFA3 (BioGRID) [PMID 33961781]; TBC1D22A (BioGRID) [PMID 26186194]; TEX35 (BioGRID) [PMID 26186194]; TIMM29 (BioGRID) [PMID 32877691]; TIPARP (BioGRID) [PMID 35439318]; TMEM135 (BioGRID) [PMID 33961781]; TMEM266 (BioGRID) [PMID 33961781]; TMPRSS2 (BioGRID) [PMID 34709727]; TOP3B (BioGRID) [PMID 34709727, 35748872].
BIRC6 interacts with TOR2A (BioGRID) [PMID 33961781]; TP53 (BioGRID) [PMID 25196217]; TRIM28 (BioGRID) [PMID 29955894]; TRIM67 (BioGRID) [PMID 36215168]; TTLL5 (BioGRID) [PMID 33961781]; TULP3 (BioGRID) [PMID 33187986]; UBA6 (BioGRID) [PMID 31692446]; UBC (BioGRID) [PMID 16196087, 27182664]; UBE2D1 (BioGRID) [PMID 15300255]; UGGT2 (IntAct/BioGRID) [PMID 28514442, 33961781]; UNK (BioGRID) [PMID 25737280]; USP8 (BioGRID/HPRD) [PMID 18329369, 25733871, 26683461]; VAV2 (IntAct/BioGRID) [PMID 18654987]; VCL (BIND/IntAct/BioGRID) [PMID 15163412, 23414517]; VEGFD (IntAct/BioGRID) [PMID 26186194, 28514442, 33961781]; VIRMA (BioGRID) [PMID 29507755]; VPS33A (BioGRID) [PMID 29778605]; WDR4 (BioGRID) [PMID 26186194]; ZRANB1 (BioGRID) [PMID 35944360].